415 min post first-cleavage Ce
Caenorhabditis elegans, WormBase development annotations

The time period encompassing the 415th minute post first cleavage at 20 Centigrade with respect to Sulston's lineage tree.

Identifier: WBls:0000526
Parent terms: is a occurrent; is a C. elegans life stage occurring during comma embryo; part of comma embryo Ce

Genes expressed at this stage: WBPaper00040986 (56):
- alr-1 (Homeobox ARX homolog alr-1)
- ama-1 (DNA-directed RNA polymerase II subunit RPB1)
- attf-4 (AT hook-containing protein attf-4)
- C25D7.10 (TPT domain-containing protein)
- C50F7.5 (Basic proline-rich protein)
- cdc-5L (Cell division cycle 5-like protein)
- ceh-16 (Homeobox protein engrailed-like ceh-16)
- ceh-21 (Homeobox protein ceh-21)
- ceh-41 (Homeobox domain-containing protein)
- ceh-43 (Homeobox domain-containing protein;Homeobox protein ceh-43)
- ceh-6 (Homeobox protein ceh-6)
- cep-1 (Transcription factor cep-1)
- cnd-1 (Neurogenic differentiation factor 1)
- dhhc-10 (Palmitoyltransferase)
- die-1 (C2H2-type domain-containing protein)
- dsl-1 (Delta-like protein dsl-1)
- egl-27 (Egg-laying defective protein 27;GATA-type domain-containing protein)
- egl-5 (Homeobox protein egl-5)
- elt-1 (GATA-type domain-containing protein;Transcription factor elt-1)
- elt-6 (Transcription factor elt-6)
- eor-1 (C2H2-type domain-containing protein;Zinc finger protein)
- F21D5.9 (C2H2-type domain-containing protein)
- fkh-4 (Forkhead box protein fkh-4)
- gadr-1 (pseudo)
- ges-1 (Gut esterase 1)
- glp-1 (glp-1/Notch intracellular domain)
- lin-26 (Transcription factor lin-26)
- lin-39 (Homeobox protein lin-39)
- lsy-27 (Zinc finger protein lsy-27)
- mab-5 (Homeobox protein mab-5)
- madf-10 (MADF domain-containing protein)
- mnm-2 (Zinc finger protein mnm-2)
- moe-3 (CCCH-type zinc finger protein moe-3)
- myrf-2 (Myelin regulatory factor homolog 2, N-terminal)
- nfyb-1 (Nuclear transcription factor Y subunit nfyb-1)
- nhr-171 (Nuclear receptor domain-containing protein)
- nhr-23 (Nuclear hormone receptor family member nhr-23)
- nhr-25 (Nuclear hormone receptor family member nhr-25)
- nhr-49 (NR LBD domain-containing protein;Nuclear hormone receptor family member nhr-49)
- nhr-68 (NR LBD domain-containing protein;Nuclear hormone receptor family member nhr-68)
- nhr-69 (Nuclear hormone receptor family member nhr-69)
- pal-1 (Homeobox protein pal-1)
- pgp-3 (Multidrug resistance protein pgp-3)
- pha-4 (Defective pharyngeal development protein 4)
- R144.3 (C2H2-type domain-containing protein)
- rad-54.L2 (Helicase ARIP4;Helicase ATP-binding domain-containing protein)
- rbm-26 (C3H1-type domain-containing protein;RRM domain-containing protein)
- saeg-2 (Suppressor of activated egl-4 protein 2)
- sdz-28 (BTB domain-containing protein)
- sup-37 (C2H2-type domain-containing protein)
- swsn-7 (ARID domain-containing protein;SWI/SNF chromatin remodeling complex subunit swsn-7)
- tbx-8 (T-box transcription factor tbx-8)
- tps-2 (Alpha,alpha-trehalose-phosphate synthase;Trehalose-6-phosphate phosphatase C-terminal domain-containing protein)
- ttx-3 (LIM/homeobox protein ttx-3)
- unc-130 (Forkhead box protein unc-130)
- zip-8 (bZIP transcription factor 8)
